Disease: progressive myoclonus epilepsy 3
Species: Danio rerio
Database: Alliance of Genome Resources disease annotations
Description: A progressive myoclonus epilepsy characterized by onset of intractable myoclonic seizures before age 2 years and developmental regression that has material basis in homozygous or compound heterozygous mutation in the KCTD7 gene on chromosome 7q11.21.
Identifier: DOID:0111446
Synonyms: CLN14; CLN14 disease; Epilepsy, Progressive Myoclonic, 3, with or without Intracellular Inclusions; EPM3; KCTD7-RELATED CONDITION; neuronal ceroid lipofuscinosis 14
Parent terms: is a autosomal recessive disease; is a progressive myoclonus epilepsy
Evidence codes: IEA electronic annotation

Associated genes (1):
- kctd7 (potassium channel tetramerization domain containing 7): implicated via orthology, IEA based on KCTD7 (Hsa)
